Aeropyrum pernix K1: curated Gene Ontology annotations
Source: UniProt-GOA
Evidence codes: EXP inferred from experiment; IDA direct assay; IPI physical interaction; ISS sequence or structural similarity; NAS non-traceable author statement

2-oxoglutarate synthase activity (molecular function, GO:0047553)
- APE_1472 (2-oxoacid:ferredoxin oxidoreductase 2, subunit beta): enables, IDA PMID:15848165
- APE_1473.1 (2-oxoacid:ferredoxin oxidoreductase 2, subunit alpha): enables, IDA PMID:15848165

3-dehydroquinate synthase activity (molecular function, GO:0003856)
- aroB (3-dehydroquinate synthase): enables, ISS

4 iron, 4 sulfur cluster binding (molecular function, GO:0051539)
- APE_1472: enables, ISS
- APE_2128 (2-oxoacid:ferredoxin oxidoreductase 1, subunit beta): enables, ISS
- cas4 (CRISPR-associated exonuclease Cas4): enables, ISS

DNA (cytosine-5-)-methyltransferase activity (molecular function, GO:0003886)
- APE_0872.1 (DNA (cytosine-5-)-methyltransferase M.ApeKI): enables, IDA PMID:34585946

G/T mismatch-specific thymine-DNA glycosylase activity (molecular function, GO:0141016)
- APE_0875.1 (Thymine-DNA glycosylase): enables, EXP PMID:19825417

L-malate dehydrogenase (NAD+) activity (molecular function, GO:0030060)
- mdh (Malate dehydrogenase): enables, EXP PMID:19555779

L-malate dehydrogenase (NADP+) activity (molecular function, GO:0046554)
- mdh: enables, EXP PMID:19555779

RNA ligase (GTP) activity (molecular function, GO:0170057)
- rtcB (tRNA-splicing ligase RtcB): enables, ISS

aminoacyl-tRNA deacylase activity (molecular function, GO:0002161)
- thrS2 (Threonine--tRNA ligase editing subunit): enables, IDA PMID:26113036

antioxidant activity (molecular function, GO:0016209)
- APE_2278 (Peroxiredoxin): enables, IDA PMID:12707274

deoxyribose-phosphate aldolase activity (molecular function, GO:0004139)
- deoC (Deoxyribose-phosphate aldolase): enables, IDA PMID:12529358

glucokinase activity (molecular function, GO:0004340)
- glk (Glucokinase): enables, EXP PMID:12761185; enables, EXP PMID:12374829

glucose-6-phosphate isomerase activity (molecular function, GO:0004347)
- pgi/pmi (Bifunctional phosphoglucose/phosphomannose isomerase): enables, EXP PMID:14551194

glycine-tRNA ligase activity (molecular function, GO:0004820)
- glyS (Glycine--tRNA ligase): enables, ISS

identical protein binding (molecular function, GO:0042802)
- APE_2278: enables, IPI with UniProtKB:Q9Y9L0 PMID:18436649
- APE_0955 (Voltage-gated potassium channel): enables, IPI with UniProtKB:Q9YDF8 PMID:18334215
- sod (Superoxide dismutase [Mn/Fe]): enables, IPI with UniProtKB:Q9Y8H8 PMID:21182595

magnesium ion binding (molecular function, GO:0000287)
- APE_1472: enables, ISS
- APE_2128: enables, ISS

manganese ion binding (molecular function, GO:0030145)
- cas4: enables, ISS

mannose-6-phosphate isomerase activity (molecular function, GO:0004476)
- pgi/pmi: enables, EXP PMID:14551194

peroxiredoxin activity (molecular function, GO:0051920)
- APE_2278: enables, IDA PMID:12707274

phosphoglycerol geranylgeranyltransferase activity (molecular function, GO:0047294)
- APE_0621.1 (Geranylgeranylglyceryl phosphate synthase): enables, EXP PMID:24684232

protein binding (molecular function, GO:0005515)
- prf1 (Peptide chain release factor subunit 1): enables, IPI with UniProtKB:Q9YAV0 PMID:20974926
- tuf (Elongation factor 1-alpha): enables, IPI with UniProtKB:Q9YAZ5 PMID:20876129; enables, IPI with UniProtKB:Q9YAF1 PMID:20974926; enables, IPI with UniProtKB:Q9YAZ5 PMID:20974926
- pelA (Protein pelota homolog): enables, IPI with UniProtKB:Q9YAV0 PMID:20876129; enables, IPI with UniProtKB:Q9YAV0 PMID:20974926

protein dimerization activity (molecular function, GO:0046983)
- glyS: enables, ISS

pyruvate synthase activity (molecular function, GO:0019164)
- APE_1472: enables, IDA PMID:15848165
- APE_2128: enables, IDA PMID:15848165
- APE_1473.1: enables, IDA PMID:15848165
- APE_2126.1 (2-oxoacid:ferredoxin oxidoreductase 1, subunit alpha): enables, IDA PMID:15848165

ribonucleoside triphosphate phosphatase activity (molecular function, GO:0017111)
- APE_0788.1 (Probable inosine/xanthosine triphosphatase): enables, ISS

single-stranded DNA 5'-3' DNA exonuclease activity (molecular function, GO:0045145)
- cas4: enables, ISS

superoxide dismutase activity (molecular function, GO:0004784)
- sod: enables, ISS

thiamine pyrophosphate binding (molecular function, GO:0030976)
- APE_1472: enables, ISS
- APE_2128: enables, ISS

type II site-specific deoxyribonuclease activity (molecular function, GO:0009036)
- APE_2001.1 (Putative type II restriction enzyme ApeKORF2002P): enables, NAS PMID:12654995

DNA catabolic process (biological process, GO:0006308)
- cas4: involved in, ISS

DNA restriction-modification system (biological process, GO:0009307)
- APE_0872.1: involved in, NAS PMID:34585946

carbohydrate metabolic process (biological process, GO:0005975)
- deoC: involved in, IDA PMID:12529358

cellular response to hydrogen peroxide (biological process, GO:0070301)
- APE_2278: involved in, IDA PMID:12707274

protein tetramerization (biological process, GO:0051262)
- deoC: involved in, IDA PMID:12529358

cytoplasm (cellular component, GO:0005737)
- aroB: located in, ISS

proteasome core complex, alpha-subunit complex (cellular component, GO:0019773)
- psmA (Proteasome subunit alpha): part of, ISS
